# autosomal dominant auditory neuropathy 3

Organism: Mus musculus
Source: Alliance of Genome Resources disease annotations
Evidence codes: IEA electronic annotation

An autosomal dominant nonsyndromic deafness characterized by progressive hearing loss with inability to discriminate speech but preserved sensitivity to sound, preservation of outer hair cell function and abnormal or absent auditory brainstem responses and that has material basis in heterozygous mutation in the TMEM43 gene on chromosome 3p25.1.

Associated genes (1):
- Tmem43 (transmembrane protein 43): implicated via orthology, IEA based on TMEM43 (Hsa)

Identifier: DOID:0112373
Synonyms: AUNA3
Parent terms: is a autosomal dominant nonsyndromic deafness; is a Auditory Neuropathy
